Transcription factor: SCRT1 (scratch family transcriptional repressor 1)
Species: Homo sapiens
Database: ChEA3 tissue library, hematopoietic
Content: genes co-expressed with the factor in samples of this tissue

Co-expressed genes (300):
NEFM, INA, TFAP2B, VIP, SNAP91, NEFL, L1CAM, CNTFR, PHF21B, MAB21L1, TRIM67, PCDHA8, NSG2, MARCHF11, CPLX2, CDK5R2, PHYHIPL, STMN2, CHGA, CELF3, MAB21L2, HRH3, TH, SLC18A3, TAGLN3,
MAP2, CH17-140K24.5, HMX1, GAP43, GRIA2, PHOX2B, NRCAM, INSM2, MYCN, FAM163B, HAND2, GNAO1, SHC3, NMNAT2, SRRM3, SCRT2, KIF5C, TPBGL, ST8SIA2, RGS5, PHOX2A, IGSF9B, SLITRK6, PRPH, VGF,
FABP6, PCDHB6, AC009336.19, ELAVL4, SCGN, LGR5, TLX2, DPYSL4, HOXD9, ADAMTS19, NACAD, FAM167A, TBX3, SNAP25, SYN2, HOXD4, ADAMTS9, TUB, DDC, CHST8, PLPPR5, PDZD4, PRSS12, CACNG7, UNC5B,
SYNPO2, ANK2, RTL5, CEND1, MEX3A, FAIM2, RIMS4, XKR7, ATP1A3, PLPPR4, SFRP1, HOXC5, RIMBP2, CHRM2, PCDHB4, HOXC8, PCDHA12, DQX1, CHRNB2, KCNC1, SCG2, RBFOX2, TBX2, PCDHA11, GAL3ST3,
UCHL1, FEV, CNTN2, DCX, GRIN1, CLVS2, TMEM198, HOXC4, TUBB2B, RP11-656G20.1, KLHL13, DOK4, NKAIN1, CRMP1, INSRR, KIF26B, AC009014.3, ADAM23, SLC6A15, LRRC4B, JPH4, ACTL6B, B4GALNT1, ASCL1, TCEAL7,
KIF21A, OR13F1, CNTN1, GTF2IP9, ODAM, AC079325.5, GPR50, SYT4, TMEM151B, PFN2, DPT, OR5AO1P, CBLN1, PDIA2, FAM222A, RP11-415I12.2, HOXD8, ZNF680P1, RAI2, IGFBPL1, CRABP2, C14orf132, CSRNP3, VAX2, GPRIN1,
PCDHA2, PCDHAC2, MLLT11, CCND1, TWIST1, OLFM2, RET, COL22A1, CACNG4, KCNJ8, EML5, HR, LRRTM1, RP1-37M3.8, MACROH2A2, UNC5A, UNC5C, NPM1P49, MARK1, SCG5, MTUS1, GATA3, TBX20, PCDHGC4, DCHS1,
SEZ6L2, KIAA0408, PCDHGC3, HCN2, HOXD3, ELAVL3, PTN, MAP1B, ISL1, ATP2B3, KCNQ2, NES, WI2-2221J1.1, GULP1, TRIO, PTPRN, ESRRG, KIF3C, MYT1, PRSS3, POPDC3, XPR1, TRIL, ABCD2, SCARF2,
RP11-703I16.2, CAMSAP2, NCAM1, RASL11B, AL049829.1, PCDHB10, XXBAC-BPGBPG24O18.1, ZNF536, AKIRIN1P1, RP3-403A15.5, CDH24, BCHE, NCS1, AC023274.6, ALCAM, DGKI, SDHC, B4GALNT4, CPE, RP11-359E7.3, KIF26A, TUBB3, TEAD1, SMAD9, DAB2IP,
RP11-301G23.1, GNG4, ADGRL1, ARHGEF25, STOX2, GDAP1L1, DKK1, CAMKV, MSANTD3-TMEFF1, SEMA6D, TCAF1, NYAP1, RNF112, VANGL2, MTCL3, GREM1, KRTAP5-2, SLC22A17, NPY2R, MTND5P26, FAM163A, TMEM178B, TTBK1, CHRNA3, RBP1,
CCDC89, RTN1, CEP44, JRKL, PCDHA14, RP11-834C11.12, CCDC3, DBN1, TAFA5, OR13C5, MXRA7, PCDHA1, ABCA3, RP11-673D15.9, GALNT13, SCG3, RAB3A, FERMT2, DPYSL5, SKP1P1, ENPP2, HSPA12A, SYT11, EML4, TMEM108,
IL13RA2, TBX22, PTMS, GAL, MYO1B, DDR2, SEZ6L, TRAM1L1, HMGCLL1, SYT1, PLEKHA6, KCTD16, FDCSP, OGDHL, EEF1A2, IGFBP5, ADAM22, CADM1, CTXN2, HPCAL4, ATP6V0A1, PRELID1P2, C1QL4, MAP6, EDNRA
